# regulation of postsynaptic density assembly

Organism: Homo sapiens
Source: Gene Ontology annotations
Aspect: biological process
Evidence codes: IBA biological aspect of ancestor; IDA direct assay; IEA electronic annotation; ISS sequence or structural similarity

Any process that modulates the frequency, rate or extent of postsynaptic density assembly, the aggregation, arrangement and bonding together of a set of components to form a postsynaptic density.

Genes annotated directly (6):
- IQSEC2 (IQ motif and Sec7 domain ArfGEF 2): involved in, IDA PMID:41123449
- CASKIN1 (CASK interacting protein 1): involved in, IBA; IEA
- LRRC4B (leucine rich repeat containing 4B): involved in, IBA; IEA
- PRICKLE2 (prickle planar cell polarity protein 2): involved in, IBA
- ABI3 (ABI family member 3): involved in, ISS
- LRFN4 (leucine rich repeat and fibronectin type III domain containing 4): involved in, IBA; IEA

Genes annotated directly: involved in, IEA (10):
CBLN1, CRIPT, GRID2, IL1RAP, LATS1, LRFN1, LRRTM2, PRICKLE1, PTK2B, PTPRS

Identifier: GO:0099151
Parent terms: is a regulation of postsynaptic specialization assembly; is a regulation of excitatory synapse assembly; is a regulation of postsynaptic density organization
Regulates: regulates postsynaptic density assembly
